# Osteocyte, Bone

Organism: Homo sapiens
Source: CellMarker 2.0
Tissue: Bone
Condition: normal

Marker genes (23):
- ALPL (alkaline phosphatase, biomineralization associated): experiment (PMID 31911667)
- ALPP (alkaline phosphatase, placental): reported as ALP; experiment (PMID 31048198)
- Anastellin: company (PMID )
- BGLAP (bone gamma-carboxyglutamate protein): experiment (PMID 31048198, 31911667)
- Biglycan: company (PMID )
- BMP2 (bone morphogenetic protein 2): experiment (PMID 31048198)
- CD44 (CD44 molecule (IN blood group)): experiment (PMID 7512306)
- COL1A1 (collagen type I alpha 1 chain): experiment (PMID 31911667)
- DMP1 (dentin matrix acidic phosphoprotein 1): company (PMID ); experiment (PMID 20934405, 23559304, 27109824)
- FGF23 (fibroblast growth factor 23): company (PMID )
- Fibronectin: company (PMID )
- GJA1 (gap junction protein alpha 1): reported as CX43; experiment (PMID 27673573, 31911667)
- IBSP (integrin binding sialoprotein): experiment (PMID 31911667)
- LOC111674475: reported as E11; experiment (PMID 20934405, 27109824)
- MEPE (matrix extracellular phosphoglycoprotein): company (PMID ); experiment (PMID 27109824)
- MMP9 (matrix metallopeptidase 9): experiment (PMID 31911667)
- PHEX (phosphate regulating endopeptidase X-linked): experiment (PMID 27109824)
- Podoplanin: company (PMID )
- RUNX2 (RUNX family transcription factor 2): experiment (PMID 31048198)
- SOST (sclerostin): company (PMID ); experiment (PMID 20074973, 23529217, 27109824)
- SP7 (Sp7 transcription factor): experiment (PMID 31911667)
- SPARC (secreted protein acidic and cysteine rich): company (PMID ); experiment (PMID 31911667)
- SPP1 (secreted phosphoprotein 1): reported as OPN; experiment (PMID 31048198, 31911667)

Cell Ontology: CL:0000137
Papers: CD44 expression in human bone: a novel marker of osteocytic differentiation. Journal of bone and mineral research : the official journal of the American Society for Bone and Mineral Research 1994 (PMID 7512306) | Does osteocytic SOST suppression mediate PTH bone anabolism?. Trends in endocrinology and metabolism: TEM 2010 (PMID 20074973) | Induction of an osteocyte-like phenotype by fibroblast growth factor-2. Biochemical and biophysical research communications 2010 (PMID 20934405) | Pax6 expressed in osteocytes inhibits canonical Wnt signaling. Molecules and cells 2013 (PMID 23529217) | Dentine matrix protein 1 (DMP-1) is a marker of bone-forming tumours. Virchows Archiv : an international journal of pathology 2013 (PMID 23559304) | Isolation of osteocytes from human trabecular bone. Bone 2016 (PMID 27109824) | Osteocyte physiology and response to fluid shear stress are impaired following exposure to cobalt and chromium: Implications for bone health following joint replacement. Journal of orthopaedic research : official publication of the Orthopaedic 2016 (PMID 27673573) | The role of ENPP1/PC-1 in osteoinduction by calcium phosphate ceramics. Biomaterials 2019 (PMID 31048198)
